Organism: Homo sapiens
Source: Orphanet rare diseases and associated genes

Associated genes (1):
- BORCS5 (BLOC-1 related complex subunit 5): disease-causing germline mutation(s), PMID:40621786

Disease: Infantile osteopetrosis with neuroaxonal dysplasia
This syndrome is characterized by osteopetrosis, agenesis of the corpus callosum, cerebral atrophy and a small hippocampus.
Identifier: ORPHA:85179
Parent terms: is a Osteopetrosis and related disorders; is a Inherited bone marrow failure disorder with immune defect
